pituitary adenylate cyclase activating polypeptide activity
Homo sapiens, Harmonizome dataset GO Molecular Function Annotations 2015

The action characteristic of pituitary adenylate cyclase activating polypeptide, a peptide produced in the hypothalamus that binds to receptors to exert pleiotropic effects including control of neurotransmitter release, vasodilation, bronchodilation, activation of intestinal motility, increase in insulin and histamine secretion, immune modulation, and stimulation of cell proliferation and differentiation. (Gene Ontology, GO_0016521)

Link: http://amigo.geneontology.org/amigo/term/GO:0016521
Set type: molecular function

Genes (1):
- ADCYAP1 (adenylate cyclase activating polypeptide 1)
